microRNA set: positive regulation of endoplasmic reticulum calcium ion concentration (GO:0032470)
Species: Homo sapiens
Database: miEAA, GO Annotations indirect mature

microRNAs (55):
hsa-let-7a-5p, hsa-let-7b-5p, hsa-let-7c-5p, hsa-let-7f-5p, hsa-miR-100-5p, hsa-miR-1226-3p, hsa-miR-142-3p, hsa-miR-15b-5p, hsa-miR-186-5p, hsa-miR-197-3p, hsa-miR-216b-3p, hsa-miR-221-3p, hsa-miR-223-5p, hsa-miR-25-3p, hsa-miR-26b-5p, hsa-miR-30a-5p, hsa-miR-30b-5p, hsa-miR-30c-5p, hsa-miR-30d-5p, hsa-miR-30e-5p, hsa-miR-31-5p, hsa-miR-3133, hsa-miR-3157-3p, hsa-miR-3171, hsa-miR-3185,
hsa-miR-32-5p, hsa-miR-329-3p, hsa-miR-362-3p, hsa-miR-3941, hsa-miR-4495, hsa-miR-4676-5p, hsa-miR-4733-3p, hsa-miR-4781-5p, hsa-miR-4786-3p, hsa-miR-4789-3p, hsa-miR-484, hsa-miR-511-3p, hsa-miR-548a-3p, hsa-miR-548ar-3p, hsa-miR-548az-3p, hsa-miR-548e-3p, hsa-miR-548f-3p, hsa-miR-5582-3p, hsa-miR-568, hsa-miR-575, hsa-miR-651-3p, hsa-miR-671-5p, hsa-miR-6884-3p, hsa-miR-6886-3p, hsa-miR-8485,
hsa-miR-874-3p, hsa-miR-92a-3p, hsa-miR-92b-3p, hsa-miR-938, hsa-miR-944
